Set: MP_ABNORMAL_BLASTOCOELE_MORPHOLOGY
Species: Mus musculus
Database: MSigDB 2026.2.Mm, Mammalian Phenotype Ontology
Description: any structural anomaly the fluid-filled cavity of the blastocyst of the preimplantation embryo of mammals
Exact source: MP:0004963

Members (36):
- Aatf (apoptosis antagonizing transcription factor)
- Birc5 (baculoviral IAP repeat-containing 5)
- Cdh1 (cadherin 1)
- Cdx2 (caudal type homeobox 2)
- Chd4 (chromodomain helicase DNA binding protein 4)
- Cstf2 (cleavage stimulation factor, 3' pre-RNA subunit 2)
- Ctnna1 (catenin alpha 1)
- Dcaf13 (DDB1 and CUL4 associated factor 13)
- Ddx18 (DEAD box helicase 18)
- Emg1 (EMG1 N1-specific pseudouridine methyltransferase)
- Fbxo5 (F-box protein 5)
- Fgfr2 (fibroblast growth factor receptor 2)
- Gnl3 (guanine nucleotide binding protein nucleolar 3)
- Hnf1b (HNF1 homeobox B)
- Incenp (inner centromere protein)
- Itgb1 (integrin beta 1 (fibronectin receptor beta))
- Klf5 (Kruppel-like transcription factor 5)
- Lama1 (laminin, alpha 1)
- Mcm10 (minichromosome maintenance 10 replication initiation factor)
- Noc3l (NOC3 like DNA replication regulator)
- Nup214 (nucleoporin 214)
- Pcyt1a (phosphate cytidylyltransferase 1, choline, alpha isoform)
- Pikfyve (phosphoinositide kinase, FYVE type zinc finger containing)
- Plcb3 (phospholipase C, beta 3)
- Polr1b (polymerase (RNA) I polypeptide B)
- Polr1d (polymerase (RNA) I polypeptide D)
- Ptbp1 (polypyrimidine tract binding protein 1)
- Rpl38 (ribosomal protein L38)
- Sbno1 (strawberry notch 1)
- Serpinb5 (serine (or cysteine) peptidase inhibitor, clade B, member 5)
- Smn1 (survival motor neuron 1)
- Sprtn (SprT-like N-terminal domain)
- Tead4 (TEA domain family member 4)
- Urb1 (URB1 ribosome biogenesis 1 homolog (S. cerevisiae))
- Wdr36 (WD repeat domain 36)
- Znhit3 (zinc finger, HIT type 3)
